ANKZF1
Homo sapiens, miEAA, NPInter mature

microRNAs (13):
- hsa-miR-330-3p
- hsa-miR-29b-2-5p
- hsa-miR-186-3p
- hsa-miR-21-3p
- hsa-miR-590-3p
- hsa-miR-29a-5p
- hsa-miR-365b-3p
- hsa-miR-374a-3p
- hsa-miR-326
- hsa-miR-365a-3p
- hsa-miR-374b-3p
- hsa-miR-200c-3p
- hsa-miR-409-5p
